GO term: hemoglobin biosynthetic process
Species: Homo sapiens
Database: Gene Ontology annotations
Description: The chemical reactions and pathways resulting in the formation of hemoglobin, an oxygen carrying, conjugated protein containing four heme groups and globin.
Identifier: GO:0042541
Synonyms: haemoglobin biosynthesis; haemoglobin biosynthetic process; hemoglobin anabolism; hemoglobin biosynthesis; hemoglobin formation; hemoglobin synthesis
Parent terms: is a macromolecule biosynthetic process; is a hemoglobin metabolic process
Aspect: biological process
Evidence codes: IBA biological aspect of ancestor; IDA direct assay; IEA electronic annotation; ISS sequence or structural similarity

Genes annotated directly (4):
- ALAS1 (5'-aminolevulinate synthase 1): involved in, IBA
- ALAS2 (5'-aminolevulinate synthase 2): involved in, ISS; IBA; IEA
- INHA (inhibin subunit alpha): involved in, IDA PMID:1310063
- INHBA (inhibin subunit beta A): involved in, IDA PMID:1310063
